intrahepatic cholestasis of pregnancy 1
Mus musculus, Alliance of Genome Resources disease annotations

An intrahepatic cholestasis of pregnancy characterized by autosomal dominant inheritance that has material basis in mutation in the ATP8B1 gene on chromosome 18q21.

Identifier: DOID:0070228
Synonyms: ICP1; pregnancy related cholestasis 1
Parent terms: is a autosomal dominant disease; is a intrahepatic cholestasis of pregnancy
Evidence codes: IEA electronic annotation

Associated genes (1):
- Atp8b1 (ATPase, class I, type 8B, member 1): implicated via orthology, IEA based on ATP8B1 (Hsa)
